# MP_ABNORMAL_THIRD_PHARYNGEAL_ARCH_ARTERY_MORPHOLOGY

Organism: Mus musculus
Source: MSigDB 2026.2.Mm, Mammalian Phenotype Ontology

any structural anomaly of the vessels formed within the third pair of branchial arches in embryogenesis

Members (11):
Nrp1 Pax9 Ccm2 Aldh1a2 Fgf8 Ripply3 Rdh10 Foxc2 Vegfa Tbx1 Mrtfb

Exact source: MP:0006356
